Phenotype: abnormal myeloid leukocyte morphology
Species: Rattus norvegicus
Database: Rat Genome Database, Mammalian Phenotype annotations
Description: any structural anomaly of a cell of the monocyte, granulocyte, or mast cell lineage
Identifier: MP:0008250
Synonyms: abnormal myeloid leucocyte morphology
Parent terms: is a abnormal leukocyte morphology; is a abnormal myeloid cell morphology
Child terms with annotated genes: abnormal granulocyte morphology (12); abnormal phagocyte morphology (11)

Genes whose perturbation gives this phenotype (1):
- Gla (galactosidase, alpha): PMID:34320241

Further genes annotated to more specific terms (15):
Cftr, Fh, Il1rl2, Csf1r, Lrrk2, Kit, Ahr, Slc9a6, Trpv3, Sh2b3, Atm, P2ry2, Ccdc39, Dpp4, Pon1
